Disease: Cutaneous Malignant Melanoma
Species: Homo sapiens
Database: Comparative Toxicogenomics Database
Identifier: MESH:D000096142

Marker or mechanism genes (12):
- MC1R (melanocortin 1 receptor): OMIM 613099
- BRAF (B-Raf proto-oncogene, serine/threonine kinase): OMIM 155600
- BAP1 (BRCA1 associated deubiquitinase 1): PMID 25231345, 26719535
- TERT (telomerase reverse transcriptase): OMIM 615134
- CREB1 (cAMP responsive element binding protein 1): PMID 29179997
- CDKN2A (cyclin dependent kinase inhibitor 2A): PMID 22080950
- JMJD6 (jumonji domain containing 6, arginine demethylase and lysine hydroxylase): PMID 30619488
- CDK4 (cyclin dependent kinase 4): OMIM 609048
- CNR1 (cannabinoid receptor 1): PMID 28131817
- XRCC3 (X-ray repair cross complementing 3): OMIM 613972
- MITF (melanocyte inducing transcription factor): PMID 22012259, 22080950
- STK11 (serine/threonine kinase 11): OMIM 155600
